microRNA set: laminin binding (GO:0043236)
Species: Homo sapiens
Database: miEAA, GO Annotations indirect mature

microRNAs (319):
hsa-miR-6510-5p hsa-miR-4650-5p hsa-miR-4637 hsa-miR-1256 hsa-miR-4323 hsa-miR-548s hsa-miR-6765-3p hsa-miR-4779 hsa-miR-4768-3p hsa-miR-6856-3p hsa-miR-4495 hsa-miR-4799-5p hsa-miR-197-3p hsa-miR-4302 hsa-miR-1972 hsa-miR-4713-5p hsa-miR-6889-5p hsa-miR-4458 hsa-miR-2467-3p hsa-miR-1237-3p hsa-miR-6856-5p hsa-miR-6864-3p hsa-miR-4717-5p hsa-miR-1827 hsa-miR-451b
hsa-miR-3619-3p hsa-miR-4632-3p hsa-miR-4528 hsa-miR-23a-3p hsa-miR-193a-3p hsa-miR-3121-5p hsa-miR-1228-3p hsa-miR-30a-3p hsa-miR-410-3p hsa-miR-544b hsa-miR-648 hsa-miR-4520-5p hsa-miR-183-3p hsa-miR-140-3p hsa-miR-6516-5p hsa-miR-4735-5p hsa-miR-7702 hsa-miR-106b-5p hsa-miR-548t-5p hsa-miR-4690-3p hsa-miR-96-3p hsa-miR-3926 hsa-miR-513c-5p hsa-miR-6770-5p hsa-miR-19b-3p
hsa-miR-215-5p hsa-miR-1909-3p hsa-miR-509-3-5p hsa-miR-2114-5p hsa-miR-548c-3p hsa-miR-532-3p hsa-miR-1470 hsa-miR-659-3p hsa-miR-125a-5p hsa-miR-6868-3p hsa-let-7b-5p hsa-miR-766-5p hsa-miR-1266-3p hsa-miR-151a-3p hsa-miR-519d-3p hsa-miR-4469 hsa-miR-5680 hsa-miR-375-3p hsa-miR-299-5p hsa-miR-126-3p hsa-miR-221-5p hsa-miR-223-3p hsa-miR-6758-5p hsa-miR-509-5p hsa-miR-29b-2-5p
hsa-miR-5703 hsa-miR-1205 hsa-miR-4450 hsa-let-7d-5p hsa-miR-423-5p hsa-miR-4667-3p hsa-miR-20a-5p hsa-miR-128-3p hsa-miR-4775 hsa-miR-761 hsa-miR-769-5p hsa-miR-1910-5p hsa-miR-92a-3p hsa-miR-6733-3p hsa-miR-5197-5p hsa-miR-548a-3p hsa-let-7i-5p hsa-miR-6766-5p hsa-miR-1-3p hsa-miR-328-5p hsa-miR-125a-3p hsa-miR-6873-3p hsa-miR-4433a-3p hsa-miR-374a-5p hsa-miR-6791-5p
hsa-miR-3609 hsa-miR-320c hsa-miR-22-3p hsa-miR-4799-3p hsa-miR-3672 hsa-miR-4308 hsa-miR-664a-5p hsa-miR-9-5p hsa-miR-4521 hsa-miR-651-5p hsa-miR-640 hsa-miR-3612 hsa-miR-6504-3p hsa-miR-4697-3p hsa-miR-126-5p hsa-miR-29a-3p hsa-miR-3619-5p hsa-miR-3622b-5p hsa-miR-193b-3p hsa-miR-4493 hsa-miR-3622b-3p hsa-miR-190a-3p hsa-miR-1229-3p hsa-miR-567 hsa-miR-4720-5p
hsa-miR-6511a-5p hsa-miR-432-3p hsa-miR-3646 hsa-miR-6126 hsa-miR-4795-3p hsa-miR-30c-5p hsa-miR-5685 hsa-miR-4655-5p hsa-miR-30b-5p hsa-miR-99a-5p hsa-miR-130b-3p hsa-miR-6499-3p hsa-miR-26b-5p hsa-miR-6716-5p hsa-miR-4452 hsa-miR-373-3p hsa-miR-377-5p hsa-miR-4739 hsa-miR-198 hsa-miR-3065-5p hsa-miR-4796-3p hsa-miR-297 hsa-miR-21-5p hsa-miR-6857-5p hsa-miR-379-3p
hsa-miR-500b-3p hsa-miR-6815-3p hsa-miR-424-3p hsa-miR-526b-3p hsa-miR-3145-3p hsa-miR-548n hsa-miR-6887-5p hsa-let-7a-5p hsa-miR-3151-5p hsa-miR-6833-3p hsa-miR-3144-5p hsa-miR-155-5p hsa-miR-34a-3p hsa-miR-6724-5p hsa-miR-4695-5p hsa-miR-548ah-5p hsa-miR-211-3p hsa-miR-93-5p hsa-miR-30d-5p hsa-miR-590-3p hsa-miR-9-3p hsa-miR-466 hsa-miR-218-5p hsa-miR-6773-5p hsa-miR-548f-3p
hsa-miR-16-5p hsa-miR-6783-5p hsa-miR-4266 hsa-miR-186-5p hsa-miR-5582-3p hsa-miR-149-3p hsa-miR-124-3p hsa-miR-20b-5p hsa-miR-6777-5p hsa-miR-7162-3p hsa-miR-675-3p hsa-miR-455-3p hsa-miR-634 hsa-miR-4794 hsa-miR-543 hsa-miR-3941 hsa-miR-4756-5p hsa-miR-342-3p hsa-miR-19a-3p hsa-miR-633 hsa-miR-4257 hsa-miR-150-5p hsa-miR-3136-3p hsa-miR-25-3p hsa-miR-8073
hsa-miR-6722-3p hsa-miR-548az-5p hsa-miR-605-3p hsa-miR-214-3p hsa-miR-7109-5p hsa-miR-3910 hsa-miR-433-3p hsa-miR-6829-3p hsa-miR-27b-3p hsa-miR-491-5p hsa-miR-4666a-5p hsa-miR-329-3p hsa-miR-1248 hsa-let-7c-5p hsa-miR-6749-3p hsa-miR-8485 hsa-miR-5580-5p hsa-miR-7977 hsa-miR-650 hsa-miR-8066 hsa-miR-182-5p hsa-miR-6754-5p hsa-miR-1910-3p hsa-miR-4434 hsa-miR-17-5p
hsa-miR-3121-3p hsa-let-7e-5p hsa-miR-6849-3p hsa-miR-603 hsa-miR-6760-5p hsa-miR-4733-5p hsa-miR-134-5p hsa-miR-192-5p hsa-miR-4672 hsa-miR-590-5p hsa-miR-3163 hsa-miR-579-3p hsa-miR-6791-3p hsa-miR-3149 hsa-miR-6756-5p hsa-miR-1180-5p hsa-miR-942-5p hsa-miR-3665 hsa-miR-4418 hsa-miR-487b-3p hsa-miR-1193 hsa-miR-4292 hsa-miR-135a-5p hsa-miR-664b-3p hsa-miR-92a-2-5p
hsa-miR-548az-3p hsa-miR-106a-5p hsa-miR-6778-3p hsa-miR-29b-3p hsa-miR-132-3p hsa-miR-548at-5p hsa-miR-124-5p hsa-miR-143-3p hsa-miR-4537 hsa-miR-98-5p hsa-miR-33a-5p hsa-miR-222-3p hsa-miR-4441 hsa-miR-2115-5p hsa-miR-142-3p hsa-miR-296-5p hsa-miR-140-5p hsa-miR-6825-5p hsa-miR-4530 hsa-miR-29c-3p hsa-let-7g-5p hsa-miR-1287-5p hsa-miR-202-3p hsa-miR-7-2-3p hsa-miR-149-5p
hsa-miR-892b hsa-miR-548ar-3p hsa-miR-30a-5p hsa-let-7f-5p hsa-miR-744-5p hsa-miR-3529-3p hsa-miR-514b-5p hsa-miR-24-3p hsa-miR-362-3p hsa-miR-212-3p hsa-miR-6885-5p hsa-miR-548e-3p hsa-miR-4516 hsa-miR-183-5p hsa-miR-4758-3p hsa-miR-5692a hsa-miR-4500 hsa-miR-1321 hsa-miR-3622a-3p hsa-miR-1252-3p hsa-miR-380-3p hsa-miR-30e-5p hsa-miR-486-3p hsa-miR-7155-3p hsa-miR-4786-5p
hsa-miR-6086 hsa-miR-7-1-3p hsa-miR-4768-5p hsa-miR-411-3p hsa-miR-374b-5p hsa-miR-4276 hsa-miR-4270 hsa-miR-18a-3p hsa-miR-2116-3p hsa-miR-8084 hsa-miR-5696 hsa-miR-5003-5p hsa-miR-5588-5p hsa-miR-4284 hsa-miR-7114-3p hsa-miR-135b-5p hsa-miR-6795-5p hsa-miR-1207-3p hsa-miR-657
